Compound: AZD0156
Species: Homo sapiens
Database: Probes & Drugs

Targets (8):
- ATM (ATM serine/threonine kinase): inhibitor; biochemical pActivity 9.24; cellular pActivity 9.24
- ATR (ATR checkpoint kinase): biochemical pActivity 5.21; cellular pActivity 5.21
- MTOR (mechanistic target of rapamycin kinase): biochemical pActivity 6.46; cellular pActivity 6.06
- PIK3CA (phosphatidylinositol-4,5-bisphosphate 3-kinase catalytic subunit alpha): biochemical pActivity 6.5; cellular pActivity 6.02
- PIK3CB (phosphatidylinositol-4,5-bisphosphate 3-kinase catalytic subunit beta): biochemical pActivity 5.75
- PIK3CD (phosphatidylinositol-4,5-bisphosphate 3-kinase catalytic subunit delta): biochemical pActivity 6.57
- PIK3CG (phosphatidylinositol-4,5-bisphosphate 3-kinase catalytic subunit gamma): biochemical pActivity 5.96
- PRKDC (protein kinase, DNA-activated, catalytic subunit): biochemical pActivity 6.07
